GRK1 (G protein-coupled receptor kinase 1)
Homo sapiens, KEA3, NetworKIN library

Content: substrates predicted by NetworKIN

Predicted substrates (28):
- ACAP2 (ArfGAP with coiled-coil, ankyrin repeat and PH domains 2)
- ADRB1 (adrenoceptor beta 1)
- ADRB2 (adrenoceptor beta 2)
- ALDH7A1 (aldehyde dehydrogenase 7 family member A1)
- AR (androgen receptor)
- ARRB2 (arrestin beta 2)
- CAV1 (caveolin 1)
- CCR1 (C-C motif chemokine receptor 1)
- CCR10 (C-C motif chemokine receptor 10)
- CCR5 (C-C motif chemokine receptor 5)
- CCR7 (C-C motif chemokine receptor 7)
- CXCR2 (C-X-C motif chemokine receptor 2)
- F2R (coagulation factor II thrombin receptor)
- GRK1 (G protein-coupled receptor kinase 1)
- HPCA (hippocalcin)
- MAPK14 (mitogen-activated protein kinase 14)
- NR2E3 (nuclear receptor subfamily 2 group E member 3)
- PDE4A (phosphodiesterase 4A)
- PRKAR2A (protein kinase cAMP-dependent type II regulatory subunit alpha)
- RAB8A (RAB8A, member RAS oncogene family)
- RHO (rhodopsin)
- RPS6KA4 (ribosomal protein S6 kinase A4)
- SNCA (synuclein alpha)
- SNCG (synuclein gamma)
- TAB1 (TGF-beta activated kinase 1 (MAP3K7) binding protein 1)
- TBL1X (transducin beta like 1 X-linked)
- TBL1XR1 (TBL1X/Y related 1)
- ZFP36L1 (ZFP36 like 1 zinc finger CCCH-type)
